Relations of Homo sapiens CBX2 in MSigDB transcription factor motif sets, through Pathway Commons

CBX2 has its expression controlled by FOXO4; PITX2; RELA; ZBTB14.